# Histamine receptors (HRH)

Organism: Homo sapiens
Source: HGNC gene groups

The histamine receptors are a class of G protein-coupled receptors with histamine as their endogenous ligand.  There are four known histamine receptors:   H 1 receptor  H 2 receptor  H 3 receptor  H 4 receptor

Members (4):
- HRH4 (histamine receptor H4)
- HRH2 (histamine receptor H2)
- HRH3 (histamine receptor H3)
- HRH1 (histamine receptor H1)

Identifier: HGNC group 187
Parent terms: subgroup of Amine receptors
